Gene list: unc119
Organism: Homo sapiens
Source: Harmonizome dataset GeneRIF Biological Term Annotations
Set type: biological term
Association: gene-biological term associations from literature-supported statements describing functions of genes
Measurement: association by literature curation
unc-119 homolog (C. elegans). This gene is specifically expressed in the photoreceptors in the retina. The encoded product shares strong homology with the C. elegans unc119 protein and it can functionally complement the C. elegans unc119 mutation. It has been localized to the photoreceptor synapses in the outer plexiform layer of the retina, and suggested to play a role in the mechanism of photoreceptor neurotransmitter release through the synaptic vesicle cycle. Two transcript variants encoding different isoforms have been described for this gene. [provided by RefSeq, Jul 2008] (NCBI Entrez Gene Database, 9094)

Genes (2):
ARL3, UNC119
